Organism: Homo sapiens
Source: Gene Ontology annotations
Aspect: biological process
Evidence codes: IEA electronic annotation

Genes annotated directly (1):
- CHUK (component of inhibitor of nuclear factor kappa B kinase complex): involved in, IEA

GO term: response to acetate
Any process that results in a change in state or activity of a cell or an organism (in terms of movement, secretion, enzyme production, gene expression, etc.) as a result of an acetate stimulus.
Identifier: GO:0010034
Parent terms: is a response to oxygen-containing compound
